Organism: Homo sapiens
Source: Enrichr library Rare Diseases AutoRIF ARCHS4 Predictions
Set type: genes associated with a disease
Resource: https://amp.pharm.mssm.edu/geneshot/

Genes (200):
ABCA7, ADCY7, ADGRE5, ADORA2A, AKNA, AOAH, APOBEC3G, ARAP1, ARHGAP25, ARHGAP27, ARHGAP30, ARHGAP4, ARHGAP45, ARHGAP9, ARHGEF1, ARID5A, ARPC1B, ARRB2, BCL3, CARD11, CARMIL2, CCDC88B, CCL3, CCND3, CCR5,
CD247, CD28, CD3D, CD3E, CD4, CD53, CD6, CD7, CDC42SE1, CHST11, CISH, CLEC2D, CORO1A, CORO7, CSK, CTDSP1, CYBA, CYTH1, CYTH4, DEF6, DENND1C, DENND2D, DENND4B, DNM2, DOCK2,
DOCK8, DOK2, EFHD2, EHBP1L1, EHD1, ELF4, EML3, ETS1, EVL, FAM78A, FERMT3, FGD3, FMNL1, FURIN, FYB1, GAK, GBP2, GIMAP1-GIMAP5, GIMAP4, GIMAP5, GMIP, GPSM3, GRAMD1A, GRK2, GRK6,
GYPC, HAVCR2, HCK, HCLS1, HLA-A, HLA-B, HLA-E, IKZF1, IL10RA, IL16, IL2RG, IL32, IL6R, IRF1, ISY1-RAB43, ITGAL, ITGB2, ITK, JAK3, KHNYN, KLF13, LAPTM5, LCK, LCP1, LCP2,
LGALS9, LILRB2, LIMD2, LITAF, LPXN, LRCH4, LSP1, MAN2B1, MAP2K3, MGAT1, MLLT6, MYO1G, MYO9B, NCKAP1L, NFKB1, NFKB2, NINJ1, NKG7, NLRC5, NOP53, NPL, OGFR, OSCAR, PARP10, PCED1B,
PIK3CD, PIK3IP1, PIK3R5, PILRA, PIM1, PIM3, PLCB2, PPM1M, PPP1R18, PPP6R1, PRF1, PRKCH, PSD4, PSTPIP1, PTPN6, PTPN7, PTPRC, R3HDM4, RAC2, RAPGEF1, RASA3, RASAL3, RASGRP2, RASSF5, RELB,
RHOG, RIN3, RNF166, RPS6KA1, RUNX3, SAMSN1, SASH3, SBNO2, SELPLG, SEPTIN1, SH2D2A, SH3BP1, SIGLEC9, SIPA1, SLA, SMAP2, SOCS1, STAT5A, STAT5B, STAT6, STK40, STX11, STXBP2, SUN2, TAGAP,
TAP1, TBC1D10C, TCF7, TCIRG1, TGFB1, THEMIS, THEMIS2, TMC6, TMC8, TNFAIP8, TNFRSF14, TNFRSF1B, TNIP1, TRAC, TRAF1, TRAF3IP3, TRBC2, TRIM21, UBASH3A, UNC13D, VAV1, WAS, WDR81, WIPF1, ZAP70

Set: Hydroa vacciniforme
